# HGSNAT

Organism: Homo sapiens
Source: miEAA, NPInter mature

microRNAs (16):
- hsa-miR-483-3p
- hsa-miR-103a-2-5p
- hsa-miR-7153-5p
- hsa-miR-577
- hsa-miR-499a-3p
- hsa-miR-186-3p
- hsa-miR-204-5p
- hsa-miR-615-3p
- hsa-miR-211-5p
- hsa-miR-140-3p
- hsa-miR-342-3p
- hsa-miR-335-3p
- hsa-miR-4330
- hsa-miR-197-3p
- hsa-miR-1226-3p
- hsa-miR-31-5p
